cytoplasmic stress granule assembly
Gallus gallus, Gene Ontology annotations

The aggregation, arrangement and bonding together of proteins and RNA molecules to form a cytoplasmic stress granule.

Identifier: GO:0034063
Parent terms: is a membraneless organelle assembly
Aspect: biological process
Evidence codes: IBA biological aspect of ancestor; IEA electronic annotation; ISS sequence or structural similarity

Genes annotated directly (6):
- G3BP1 (G3BP stress granule assembly factor 1): involved in, IBA; IEA
- ATXN2 (ataxin 2): involved in, IBA
- LSM14A (LSM14A, mRNA processing body assembly factor): involved in, IBA
- DDX6 (DEAD-box helicase 6): involved in, IBA
- RNASE6 (ribonuclease A family member k6): involved in, ISS
- PRRC2C (proline rich coiled-coil 2C): involved in, IBA; IEA

Genes annotated directly: involved in, IEA (10):
- C9orf72 (C9orf72-SMCR8 complex subunit homolog)
- CSDE1 (cold shock domain containing E1)
- DYNC1H1 (dynein cytoplasmic 1 heavy chain 1)
- EIF2S1 (eukaryotic translation initiation factor 2 subunit alpha)
- FMR1 (Fragile X messenger ribonucleoprotein 1)
- GRB7 (growth factor receptor bound protein 7)
- HECA (hdc homolog, cell cycle regulator)
- OGFOD1 (2-oxoglutarate and iron dependent oxygenase domain containing 1)
- YTHDF2 (YTH domain family, member 2)
- YTHDF3 (YTH N6-methyladenosine RNA binding protein 3)
